# developmental and epileptic encephalopathy 23

Organism: Caenorhabditis elegans
Source: Alliance of Genome Resources disease annotations
Evidence codes: IEA electronic annotation

A developmental and epileptic encephalopathy characterized by onset in the first months of life of intractable seizures, severely impaired psychomotor development with poor or absent speech, cortical blindness, and dysmorphic facial features that has material basis in homozygous or compound heterozygous mutation in the DOCK7 gene on chromosome 1p31.

Associated genes (1):
- F46H5.4 (C2 DOCK-type domain-containing protein): implicated via orthology, IEA based on DOCK7 (Hsa)

Identifier: DOID:0080415
Synonyms: DEE23; early infantile epileptic encephalopathy 23; early-onset epileptic encephalopathy-cortical blindness-intellectual disability-facial dysmorphism syndrome; EIEE23; epilepsy-cortical blindness-intellectual disability-facial dysmorphism syndrome
Parent terms: is a early infantile epileptic encephalopathy; is a autosomal recessive disease; is a developmental and epileptic encephalopathy
